Gene set: AU565 BREAST
Species: Homo sapiens
Database: Enrichr library Cancer Cell Line Encyclopedia
Set type: genes highly expressed in a cancer cell line relative to other lines
Resource: https://portals.broadinstitute.org/ccle/home

Genes (212):
ACAA1, ACOT6, ADCY5, AGBL3, AGXT, ALDH3B2, ANP32D, ARFIP2, ART5, ATP6V0A4, ATP6V1B1, ATP6V1C2, AURKC, BCAS1, BLTP2, BPIFA4P, C11orf86, C21orf91-OT1, C8orf76, CACNA1D, CACNB1, CAMK2G, CAPN13, CAPS, CASC3,
CBX2, CCDC120, CDC6, CDH5, CDK12, CLEC4GP1, CLN3, COMTD1, CPS1, CRACR2B, CREB3L4, CRISP3, CTNND2, CYP4B1, CYP4F8, CYP4Z1, DCAF4L2, DEFB129, DERL1, DHRS2, DIO1, DLX3, DNAAF1, DNAH17, DSCAM-AS1,
EFHD1, ELF5, ELOA2, ENDOU, ERBB2, ERVW-1, FAM110A, FBLN2, FBXL20, FLJ23865, FLVCR2, GALNT17, GCC1, GDPD3, GFER, GGT6, GJA5, GLYATL2, GM2A, GPC5, GPD1L, GPRIN2, GRAMD2A, GRB7, GRHL1,
GSDMB, H2AP, HGFAC, HID1, HILPDA, HPX, HSD17B1, IL12A, INF2, IP6K3, KRABD1-AS1, KRT4, KRT81, LARGE2, LBP, LMO1, LMTK3, LOC100131138, LOC100505525, LOC100505536, LOC100505838, LOC100506358, LOC100506497, LOC100506914, LOC100507603,
LOC100652999, LOC283194, LOC283588, LOC388588, LOC441179, LRRC3, LYPD3, MAB21L4, MAGIX, MAPK8IP2, MB, MED1, MED24, MIEN1, MMEL1, MRPL13, MRPS28, MSL1, MSMB, MUCL1, MYLK3, N4BP3, NBN, NCCRP1, NDUFB9,
NKAPL, NRAD1, OPTC, ORM1, ORM2, OTOR, OVGP1, P2RY6, PADI2, PDZD2, PEX2, PGAP3, PGM5, PHKG1, POR, PP14571, PRLR, PRRT3, PRSS27, PSMD3, PXMP4, RASGEF1A, RBM28, RBP5, RHOV,
RNF114, RPS6KA5, S100A8, S100A9, SCGB2A2, SELE, SERHL2, SLC12A9, SLC15A1, SLC35H1, SLC51A, SLC9A8, SND1, SND1-IT1, SPATA1, SPDEF, SSMEM1, STAC2, STARD3, SULT1A2, SUSD2, SYNPO2L, SYT12, SYT15, SYT7,
SYT8, TACR1, TBATA, TDRD1, TEX56P, TGFB3, TGM1, TH, TINCR, TMEM25, TMEM63A, TMEM63C, TMEM79, TMPRSS13, TNP2, TRIL, TRIM3, TRPV6, TSPAN9, TSPYL6, TSSK2, TTC21A, TTC36, TTYH1, VGLL1,
VSIG2, VSTM2L, VTCN1, WIPF2, XK, ZG16, ZHX1-C8orf76, ZNF341, ZNF467, ZNF704, ZNF710, ZNF800
